Organism: Xenopus tropicalis
Source: Alliance of Genome Resources disease annotations
Evidence codes: IEA electronic annotation

Associated genes (1):
- trps1 (transcriptional repressor GATA binding 1): implicated via orthology, IEA based on TRPS1 (Hsa), Trps1 (Mmu)

Disease: trichorhinophalangeal syndrome type I
A syndrome that is characterized by short stature, sparse hair, a bulbous nasal tip and cone-shaped epiphyses (the growing ends of bones), as well as severe generalized shortening of all finger and toe bones (brachydactyly).
Identifier: DOID:14743
Synonyms: Giedion syndrome; Sugio-Kajii syndrome; trichorhinophalangeal (TRP) syndrome 1; trichorhinophalangeal dysplasia 1; trichorhinophalangeal dysplasia type I; trichorhinophalangeal syndrome type 1
Parent terms: is a autosomal dominant disease; is a hair disease; is a Trichorhinophalangeal Syndrome
